microRNA set: chromatoid body (GO:0033391)
Species: Mus musculus
Database: miEAA, GO Annotations indirect mature

microRNAs (53):
mmu-miR-495-3p, mmu-miR-467g, mmu-miR-1264-3p, mmu-miR-802-5p, mmu-miR-297c-5p, mmu-miR-1192, mmu-miR-27b-3p, mmu-miR-466a-3p, mmu-miR-466f-3p, mmu-miR-142a-3p, mmu-let-7b-5p, mmu-miR-466i-5p, mmu-miR-503-5p, mmu-miR-3063-3p, mmu-miR-298-5p, mmu-miR-362-3p, mmu-miR-466m-3p, mmu-miR-669c-3p, mmu-miR-7b-5p, mmu-miR-466d-3p, mmu-miR-297b-5p, mmu-miR-9-5p, mmu-miR-5108, mmu-miR-466d-5p, mmu-miR-1b-5p,
mmu-miR-466l-3p, mmu-miR-7a-5p, mmu-miR-425-5p, mmu-miR-2183, mmu-miR-155-5p, mmu-miR-188-5p, mmu-miR-466p-3p, mmu-miR-15a-5p, mmu-miR-466o-3p, mmu-miR-466i-3p, mmu-miR-1224-5p, mmu-miR-297b-3p, mmu-miR-329-3p, mmu-miR-324-3p, mmu-miR-466l-5p, mmu-miR-466e-3p, mmu-miR-297a-5p, mmu-miR-466k, mmu-miR-466q, mmu-miR-17-5p, mmu-miR-466c-3p, mmu-miR-466n-3p, mmu-miR-19b-3p, mmu-miR-467f, mmu-miR-194-5p,
mmu-miR-466b-3p, mmu-miR-590-3p, mmu-miR-694
